Golgi to vacuole transport
Canis lupus familiaris, Gene Ontology annotations

The directed movement of substances from the Golgi to the vacuole.

Identifier: GO:0006896
Synonyms: Golgi to vacuole vesicle-mediated transport
Parent terms: is a post-Golgi vesicle-mediated transport; is a vacuolar transport
Child terms with annotated genes: Golgi to lysosome transport (8)
Aspect: biological process
Evidence codes: IBA biological aspect of ancestor; IEA electronic annotation

Genes annotated directly (1):
- LOC119866770 (vesicle transport through interaction with t-SNAREs homolog 1B-like): involved in, IBA; IEA

Genes annotated directly: involved in, IEA (8):
- A0A8I3MYL0
- AP3D1 (adaptor related protein complex 3 subunit delta 1)
- AP3S1 (adaptor related protein complex 3 subunit sigma 1)
- AP3S2 (adaptor related protein complex 3 subunit sigma 2)
- VPS52 (VPS52 subunit of GARP complex)
- VPS54 (VPS54 subunit of GARP complex)
- VTI1A (vesicle transport through interaction with t-SNAREs 1A)
- VTI1B (vesicle transport through interaction with t-SNAREs 1B)

Genes annotated directly: involved in, IBA (4):
AP3M2 AP2M1 AP1M2 AP3M1

Further genes annotated to more specific terms (8):
- SORT1 (sortilin 1)
- ANKFY1 (ankyrin repeat and FYVE domain containing 1)
- CCDC91 (coiled-coil domain containing 91)
- AP4M1 (adaptor related protein complex 4 subunit mu 1)
- GAK (cyclin G associated kinase)
- LAMP1 (lysosomal associated membrane protein 1)
- CLN3 (CLN3 lysosomal/endosomal transmembrane protein, battenin)
- EHD3 (EH domain containing 3)
